Gene list: GJA9
Species: Homo sapiens
Database: Harmonizome dataset Pathway Commons Protein-Protein Interactions
Description: gap junction protein, alpha 9, 59kDa. Connexins, such as GJA9, are involved in the formation of gap junctions, intercellular conduits that directly connect the cytoplasms of contacting cells. Each gap junction channel is formed by docking of 2 hemichannels, each of which contains 6 connexin subunits (Sohl et al., 2003 [PubMed 12881038]).[supplied by OMIM, Mar 2008] (NCBI Entrez Gene Database, 81025)
Link: http://www.ncbi.nlm.nih.gov/gene/81025
Set type: interacting protein
Association: protein-protein associations from low-throughput or high-throughput protein-protein interaction data
Measurement: association by data aggregation

Genes (2):
GRB2 NRF1
